Thiocystis violacea: curated Gene Ontology annotations
Source: UniProt-GOA
Evidence codes: ISS sequence or structural similarity

cytoplasm (cellular component, GO:0005737)
- phaE (Poly(3-hydroxyalkanoate) polymerase subunit PhaE): located in, ISS
